GO term: posterior cell cortex
Species: Drosophila melanogaster
Database: Gene Ontology annotations
Description: The region that lies just beneath the plasma membrane in the part of a cell that is closest to the posterior as defined by the developing, or existing, anterior/posterior axis.
Identifier: GO:0061803
Parent terms: is a cell cortex region
Aspect: cellular component
Evidence codes: IDA direct assay

Genes annotated directly (5):
- DCTN1-p150 (Dynactin 1, p150 subunit): located in, IDA PMID:27404359
- stau (staufen): located in, IDA PMID:27404359
- Rab35 (Rab35): located in, IDA PMID:28883443
- Dhc64C (Dynein heavy chain 64C): located in, IDA PMID:27404359
- meru (meru): located in, IDA PMID:28665270
